Organism: Mus musculus
Source: miEAA, GO Annotations indirect mature

microRNAs (41):
- mmu-miR-15b-5p
- mmu-miR-16-5p
- mmu-miR-532-3p
- mmu-miR-338-5p
- mmu-miR-124-3p
- mmu-miR-362-3p
- mmu-let-7e-5p
- mmu-miR-761
- mmu-miR-337-3p
- mmu-miR-1906
- mmu-miR-1960
- mmu-miR-497a-5p
- mmu-miR-677-5p
- mmu-miR-3470a
- mmu-miR-223-3p
- mmu-miR-706
- mmu-miR-26a-5p
- mmu-miR-1894-5p
- mmu-miR-3473d
- mmu-miR-674-5p
- mmu-miR-3108-5p
- mmu-miR-195a-5p
- mmu-miR-15a-5p
- mmu-miR-484
- mmu-miR-212-5p
- mmu-miR-883a-5p
- mmu-miR-1907
- mmu-miR-214-3p
- mmu-miR-148a-3p
- mmu-let-7b-5p
- mmu-miR-148b-3p
- mmu-miR-1968-5p
- mmu-miR-181a-5p
- mmu-miR-362-5p
- mmu-miR-758-3p
- mmu-miR-152-3p
- mmu-miR-1190
- mmu-miR-322-5p
- mmu-miR-9-5p
- mmu-miR-329-3p
- mmu-miR-203-3p

microRNA set: C-X3-C chemokine binding (GO:0019960)
